# increased large intestine adenocarcinoma incidence

Organism: Mus musculus (genes given as human orthologs)
Source: Harmonizome dataset MPO Gene-Phenotype Associations
Set type: phenotype
Association: gene-phenotype associations from phenotyping studies of knockout mice
Measurement: association by various assays depending on phenotype

higher than normal incidence of a malignant neoplasm of epithelial cells in the large intestine (Mammalian Phenotype Ontology, MP_0009310)

Genes (7):
APC, BUB1B, IL10, LIG4, LTBP4, POLE, TGFB1

Link: http://www.informatics.jax.org/searches/Phat.cgi?id=MP:0009310
